Nephrogenic Rest
Homo sapiens, Harmonizome dataset DisGeNET Gene-Disease Associations

Abnormally persistent clusters of embryonal cells, representing microscopic malformations (dysplasias) of the developing kidney. (Human Phenotype Ontology, HP_0100880)

Link: https://www.disgenet.org/browser/0/1/0/C1320468
Set type: disease
Association: gene-disease associations curated from genetic association studies
Measurement: genetic association by data aggregation from genome-wide association and other genetic association studies

Genes (12):
GPC3, DIS3L2, AMER1, HGF, WT1, IGF2, PAX2, GLIPR1, BCL2, ACVR2B, CTNNB1, BMPER
